Transcription factor: MAML3 (mastermind like transcriptional coactivator 3)
Species: Homo sapiens
Database: TFLink, small- and large-scale evidence

Targets (111):
ABLIM1, ADGRL2, ALKBH8, APBA1, ARID1A, ARID5B, B3GNT4, BAHCC1, BCAR3, C11orf96, C7, CCT3, CENPU, COX16, COX17, CYTH3, DBH, DIABLO, DNAJB8, DRGX, DUSP2, DYNC2I2, EDEM2, EFHC1, EID2,
FAM163B, FHL2, FMC1, FRA10AC1, FZD1, GBP4, GCSAM, GFRA3, GINS1, GPBP1L1, H2AC6, H2BC5, HAS2, HOXC5, ID1, ID2, IGF2BP3, IGFBP3, IRF2BPL, KAT5, KCNK2, KCTD7, KRT19, LIMCH1, LINC02898,
LMCD1, LNX1, LRRN4, LUC7L2, MAGI3, METTL25, MFAP4, MKRN3, MPLKIP, MRPS31, MYNN, NBPF1, NCAM1, NDUFAF4, NECAP2, NFIA, NIPA2, PACSIN3, PAQR8, PDE3A, PHF6, PHOX2B, PLXNA2, POLR3B, PRRT4,
PUM3, PXYLP1, RARA, RBFOX3, RBM15, RCC1, RHBG, RMDN3, RPL27, SH2D4B, SHD, SLC18A1, SLC22A8, SLC30A7, SRSF1, STX6, SUGCT, SVEP1, TACO1, TAS2R1, TBL1X, TCF12, THSD7A, TLX2, TMEM51,
TMEM64, TMT1A, TNFRSF19, TSLIG3B, VIP, VIRMA, WDR74, ZBED8L, ZBTB1, ZNF572, ZNF655
